Organism: Homo sapiens
Source: Enrichr library Rummagene transcription factors
Set type: gene sets mined from supplementary tables of open-access papers
Resource: https://rummagene.com/

Genes (843):
ABCA13, ABCA2, ABCA9, ABCB6, ABCC1, ABHD12, ACAD10, ACOT11, ACOX2, ACRBP, ACSBG1, ACSL3, ACSM3, ACTN1, ADAM11, ADAM8, ADAP1, ADCY7, ADD3, ADGB, ADGRE1, ADGRE2, ADGRE5, ADGRG5, ADIPOQ,
ADORA2A, ADPRHL1, ADTRP, AGTRAP, AGXT, AHCYL2, AHI1, AHNAK, AIFM2, AIM2, AK9, ALAS1, ALOX15, ALOX5AP, AMZ1, ANK1, ANK2, ANKRD44, ANPEP, ANXA3, ANXA8, ANXA8L1, APBB1IP, APBB2, APOD,
APPL1, AQP3, AQP5, AREL1, ARF1, ARHGAP22, ARHGAP23, ARHGAP25, ARHGAP26, ARHGAP4, ARHGEF18, ARHGEF2, ARHGEF7, ARID3A, ARID3B, ARID5A, ARL5C, ARRB2, ARRDC1, ARSG, ARTN, ASCC2, ASIC4, ATG13, ATG16L2,
ATOSB, ATP13A2, ATP1A2, ATP2A3, ATP2C1, ATP6V0A1, ATP6V1E2, ATP9B, ATXN7, AUNIP, AVIL, AVPR2, B4GALT6, BAHCC1, BBX, BCL3, BICRAL, BIN1, BIN2, BNIP3L, BORCS7, BPI, C1QTNF4, C2CD2, CACNA2D4,
CALR, CAMP, CAP1, CAT, CBFA2T3, CCDC136, CCDC57, CCDC86, CCL1, CCM2, CCND3, CCRL2, CD244, CD248, CD276, CD300A, CD300C, CD53, CD72, CD82, CD8B, CD8B2, CDA, CDC14A, CDC42EP3,
CDC42SE2, CDCA7, CDH23, CDK15, CDKN1B, CDYL, CEACAM21, CECR2, CELF2, CEP63, CERS2, CHAT, CHD9, CHI3L1, CHPT1, CHRNE, CHST12, CHST15, CHSY1, CHURC1-FNTB, CILP2, CLCNKA, CLCNKB, CLDN14, CLEC10A,
CLEC4E, CLEC5A, CLIC4, CNIH4, CNKSR3, COL15A1, COL4A1, COL4A2, CORO1A, COX7A2L, COXFA4, CPA3, CPPED1, CPSF4L, CPXM1, CREB3L2, CRTC3, CSTPP1, CTDP1, CTNNA1, CTNNBIP1, CTSH, CTTN, CTTNBP2, CUEDC1,
CXCR3, CXXC5, CYBA, CYFIP2, CYP2R1, CYP2W1, CYP4F3, CYTH4, D2HGDH, DAAM1, DAGLB, DAO, DBNDD1, DEDD, DENND3, DENND4B, DGKZ, DHH, DHRS11, DHRS7, DLEU7, DLGAP4, DNAH14, DNAI2, DNAJB12,
DOK3, DPYSL2, DUS2, DUSP2, DUSP3, DYRK1A, DYSF, E2F1, ECH1, EDDM13, EEPD1, EFCC1, EFHC2, EFHD2, EHD1, ELF1, ELF4, ELL3, EMC8, EMID1, EMILIN1, ENO2, ENTPD1, EPB41, EPHA10,
EPN1, EPN2, ERLIN1, ESYT1, EVPL, EWSR1, EXOC3, F10, F2RL3, FADS3, FAM117A, FBLN5, FBRSL1, FBXO38, FBXW8, FCGR1A, FCGR1BP, FCGR2A, FCGRT, FGFR1, FGGY, FGL1, FGR, FHIP1A, FHL1,
FHL3, FIGNL2, FKBP9, FLVCR2, FMNL1, FNDC11, FNTB, FOXK2, FOXO3, FPGS, FRMPD2, FRMPD2B, FSCN1, GADD45A, GALNS, GALNT7, GAS2L1, GAS7, GBE1, GCNT1, GFI1, GHDC, GHRL, GLG1, GM2A,
GMFG, GNA15, GNB5, GNG2, GPN1, GPN3, GPT2, GRAMD1B, GRAP, GRAPL, GRID1, GRIFIN, GRK2, GRK6, GSG1, GSS, GSTM2, GTF3C1, GTSF1L, GUCY2D, GYPC, H2AZ2, H6PD, HCST, HDC,
HECW2, HELZ2, HEPH, HHEX, HIVEP3, HK1, HLX, HMBS, HMGCL, HMGXB3, HNRNPM, HPCAL1, HSP90AA1, HSP90AA4P, HVCN1, HYAL3, ICAM4, IDH3G, IDNK, IDS, IFNLR1, IFRD1, IGF1R, IGFBP7, IKBKE,
IL17RE, IL18RAP, IL1RAP, IL1RN, IL31RA, IL33R, IL9R, ILKAP, IMPDH2, INAVA, INPP5D, INSC, INTS3, INTS8, IPCEF1, IQGAP2, IQSEC1, ITGA4, ITGB2, ITM2A, ITPKA, JADE2, JAK1, KAT8, KAZALD1,
KCNAB2, KCNMB3, KCNN4, KCNQ4, KCTD5, KDM4C, KHNYN, KIAA0319L, KIAA0930, KIF9, KLF13, KLHDC8B, KLRC4-KLRK1, KLRK1, KMT2E, KRT7, KRT79, KRTAP10-1, KRTAP10-10, KRTAP10-11, KRTAP10-12, KRTAP10-2, KRTAP10-3, KRTAP10-4, KRTAP10-5,
KRTAP10-6, KRTAP10-8, KRTAP10-9, KSR1, LAIR1, LAIR2, LAMB3, LAMTOR1, LAPTM5, LAT2, LAX1, LCN6, LCP1, LGALS1, LGALS12, LGALS2, LGALS3, LHFPL2, LHX3, LHX6, LIFR, LIG3, LIMS1, LIMS2, LITAF,
LMNA, LMO2, LPP, LPXN, LRCH1, LRMDA, LRRC41, LST1, LTA4H, LUZP1, LY6E, LYL1, LYVE1, M1AP, MAD1L1, MAFG, MAGIX, MAP1LC3B, MAP1LC3B2, MAP2K2, MAP2K3, MAP3K7, MAP3K8, MAPK14, MARCHF2,
MARK3, MDGA1, MECP2, MEF2C, MEF2D, MELTF, METTL8, METTL9, MFAP3L, MFAP4, MGAT4B, MGAT5, MGLL, MGRN1, MIDEAS, MIGA2, MIS18BP1, MISP3, MKRN3, MLC1, MLXIPL, MMP17, MOB1A, MOB2, MOB3A,
MPO, MPP1, MRPL34, MRTFA, MS4A3, MS4A7, MTFR1, MTMR7, MVB12A, MVD, MX1, MX2, MYB, MYH9, MYLK4, MYO18A, MYO1B, MYO1C, MYO1F, MYO1G, MYRF, MZB1, NAV3, NCOA3, NCOR2,
NDRG1, NEIL1, NEIL3, NFAM1, NFATC2IP, NFATC4, NFE2, NFE2L2, NHERF1, NIBAN1, NIBAN2, NIBAN3, NINJ2, NLRC5, NLRP3, NMNAT2, NOS3, NOTCH2, NPLOC4, NRL, NSMCE1, NSUN2, NT5M, NTNG2, NUDT5,
NUDT7, NUP210, NUP210L, OAZ2, OCSTAMP, ODAD1, OLIG1, OPTN, OTULIN, P2RX1, P2RY14, P4HA2, PACSIN2, PADI2, PAFAH2, PAM16, PARVG, PCDHGC3, PCIF1, PCOLCE2, PCYT1A, PDLIM7, PDP2, PDZD7, PEMT,
PER1, PFKFB3, PGBD5, PGD, PHACTR3, PHAF1, PHC3, PHF19, PHLDB1, PI16, PIGV, PIK3CB, PIK3CG, PIK3R1, PITPNM2, PKM, PLA2G15, PLAAT5, PLAUR, PLCB2, PLCL2, PLD3, PLEC, PLEK, PLEKHA7,
PLEKHO2, PLPP3, PLXND1, PNKD, PNRC2, POGZ, POLR1A, POLR3B, PPARG, PPCDC, PPEF1, PPFIA1, PPFIBP2, PPM1F, PPP1R15A, PPP1R16B, PPP1R18, PPP1R27, PPP1R9B, PPP2R5C, PRAM1, PRDM10, PRDM11, PRDM7, PRDM9,
PRG2, PRKCD, PRMT7, PRSS57, PSAP, PTCH1, PTGDR, PTP4A2, PTPRE, PTTG1IP, QPRT, RAB11FIP1, RAB11FIP3, RAB18, RAB24, RAB26, RAB27A, RAB37, RAB43, RAC2, RAP1GAP2, RAPGEF4, RARA, RASSF1, RASSF2,
RASSF4, RBMS2, RBPJ, RCSD1, RDH5, RFESD, RFX8, RGS12, RGS18, RGS2, RGS3, RHBDF1, RHOH, RIN3, RNF130, RNF144A, RNF149, RNF166, RNF17, RNPEPL1, ROGDI, RPGRIP1, RPS6KA1, RPS6KC1, RSPO2,
RTN4, RXRA, S100Z, SAG, SAMD14, SAP30BP, SASH1, SATB2, SBF1, SCAMP2, SCGB1C1, SCGB1C2, SCPEP1, SCUBE1, SDE2, SEC14L2, SEC31B, SELPLG, SEMA4D, SEMA5B, SEMG1, SEMG2, SEPTIN9, SERPINA1, SERPINB6,
SERTAD2, SGCE, SH2B3, SH2D4B, SH3BP1, SH3BP5L, SIAE, SIDT1, SIGIRR, SIGLEC1, SIGLEC24P, SIGLECL1, SIK3, SIN3B, SIPA1, SLA, SLC14A1, SLC17A9, SLC1A5, SLC22A15, SLC22A16, SLC25A24, SLC25A37, SLC26A11, SLC27A1,
SLC38A12, SLC39A3, SLC45A4, SLC51A, SLC52A3, SLC66A2, SLFN12, SLFN12L, SMAD3, SMAP2, SMARCA2, SMG6, SMIM3, SMPD3, SNRPB2, SNX20, SPAG17, SPATA25, SPATC1, SPATC1L, SPDYE4, SPECC1, SPN, SPNS3, SPOCK2,
SPP1, SPPL2A, SPPL2B, SPRED2, SPRY4, SRBD1, SRPK2, SRSF10, SSH1, SSH3, SSTR2, ST3GAL1, ST3GAL3, ST3GAL4, ST6GAL1, ST8SIA1, STARD9, STAT3, STIM1, STK10, STOM, STX1A, STXBP5, STYK1, SULF2,
SULT2B1, SUN2, SVOPL, SYK, SYT12, SYT15, SYT15B, SYTL1, SYTL3, TAB1, TACC1, TADA3, TAMALIN, TATDN3, TBC1D2B, TBCD, TBPL1, TCF12, TCF3, TECPR1, TFAP2E, TFEB, TG, THSD7A, THUMPD1,
TIMM10, TIPARP, TK2, TLR1, TLR9, TM6SF1, TMBIM1, TMCC1, TMEM129, TMEM138, TMEM216, TMEM72, TMEM94, TMIE, TNFRSF14, TNFRSF4, TNRC18, TNS3, TOP1MT, TOPORS, TOR1A, TOX2, TP53BP2, TPCN1, TPM4,
TPPP3, TPT1, TPT1P8, TRABD, TRAF3IP3, TRAF4, TRAK1, TREM1, TREML2, TRIB3, TRIM38, TRIM8, TRIO, TRPM2, TSHZ3, TSPAN18, TTC36, TTC38, TTC39A, TTC7B, TUBA4A, TYROBP, UBA7, UCN2, UNC13D,
UPB1, USP15, USP3, USP6NL, UTP25, VAC14, VANGL1, VAT1, VCL, VEPH1, VGLL4, VPS53, VSIR, WBP2, WDFY4, WDR45B, WDR81, WT1, XAF1, XRCC1, XYLT1, YBX2, ZAR1L, ZC3H12A, ZC3H18,
ZC3H4, ZCCHC24, ZDHHC2, ZFPM1, ZGLP1, ZMIZ1, ZNF107, ZNF208, ZNF316, ZNF670, ZNF729, ZNF821, ZNF880, ZNF91, ZNF99, ZNRF1, ZSCAN25, ZYX

Gene list: PMC9288051-13046 2022 2428 MOESM12 ESM.xlsx-NB4-genes Bound By LYL1 At Its Promoter Regions In AML Cell Line NB4 LYL1
Study: PMC9288051
